MORC1-AS1
Homo sapiens, Enrichr library lncHUB lncRNA Co-Expression

Set type: genes whose expression correlates most with the named gene across public RNA-seq samples
Resource: https://amp.pharm.mssm.edu/lnchub/

Genes (100):
OR6C65, TERB1, RHEX, OR4D11, DACT2, OR6C75, KRTAP19-2, OR9Q1, OR4C46, OR8H2, BCL2L2-PABPN1, OR1A2, RNF183, ASRGL1, SNRPA, TMEM225, OR5AC2, KRTCAP2, OR12D3, CCDC40, OR1A1, ADAM30, CYLC2, OR4K5, OR2B3,
OR4K2, C1orf159, OR10W1, ZIM3, OR5BS1, OR1N2, TEX54, SOX17, HOXB3, OR2M7, TMPRSS12, OR4C5, KRTAP6-3, CBLL2, TAAR5, STX18, GSTT4, PRAMEF18, OR10G3, SLC35G3, OR4K14, SLC19A4P, OR6Y1, MSX1, MGAT4D,
PROP1, OR8K1, ZCCHC13, HOXB7, CIMIP2A, EXD1, DNAAF3, STK36, CATSPER4, OR5AP2, OR4C13, OR6Q1, OR10K2, SLC36A3, C20orf173, KRTAP27-1, OR6S1, UBXN11, OR4D5, SF3A2, CCT8L2, PABPN1, HOXB5, TEX50, FAM221B,
MTLN, UBE2D2, OR5W2, LRRC74B, OR4D9, TTC21A, OR51V1, SLC35G4, DEFB116, GOLGA6C, GLT6D1, HOXB6, PHYHD1, SLC25A35, ANKRD30BL, NUDT17, NFILZ, TMA7, OR52B2, OR10K1, DAOA, PRR5, SLC35G5, TAS2R39, TRIM75
